Organism: Homo sapiens
Source: Harmonizome dataset TargetScan Predicted Conserved microRNA Targets
Set type: microRNA
Association: target gene-microRNA associations predicted using conserved miRNA seed sequences
Measurement: association by computational motif search

Genes (250):
BRWD1, FGF18, MTMR12, LRP2, DAZL, ZNF629, ARCN1, RELL1, FARP1, SLC25A29, SCRN1, SDHAF1, SCML2, RHOT1, LRP6, JRKL, KLF5, TXNDC12, RPL36A, CNGB3, SIX2, PLEKHA8, MEIS1, NCOA7, LANCL3,
CCSAP, THBS2, GALNT10, TPP1, WDFY2, TNPO1, AMOT, DNAJC13, DCUN1D3, CDH2, TLR4, SPRYD7, UBR5, ZNF281, ZFP62, KIAA1755, ADORA2A, LRP3, FRS2, MEX3D, BRD4, PSTPIP1, PIP5K1A, GXYLT1, EPHA7,
SMCO4, PYGO2, NOVA1, HHEX, HOOK3, JADE1, LMAN1, SLC16A6, SEPTIN11, RPS6KA3, KMT5A, COPS2, CDK14, IKZF2, ANKRD13C, WWC3, NKAPD1, SENP5, ZNF423, MRS2, RIMS2, TAOK1, TEDDM1, VHL, GLIS3,
EPS8, DIAPH2, BRWD3, TPM3, DCAF12, GADL1, ZNF282, SSH1, INO80, RALGPS2, PDCD2, LRTOMT, CRAMP1, GLRA4, GORAB, TFAP2A, LFNG, AP1S2, TMEM87B, ZDHHC15, HGSNAT, NMT1, CCND2, GCH1, SETDB2,
VSX2, GPT2, BEND3, ESRRG, APPBP2, SLC5A6, SLC10A7, CELSR3, DYNLL2, FSTL5, NQO1, LSM2, DIO2, EIF2S2, MED29, MAP2K5, CLTC, ZBTB18, GLS, SPRY3, SMIM10, SRGAP1, GCNT2, ZNF703, DUS1L,
ATP2B1, EPN1, PANK1, APLF, ASIC4, ZBTB47, FOXP1, KCNN2, CCNJ, RHEB, KPNA1, NEXMIF, RFX5, RETREG3, NRXN1, IPMK, GMNC, GRB10, KATNAL1, TFAP2B, ADGRB2, ZNF664, AP3M1, ARHGEF37, PTEN,
BOLL, SGTA, PPT2, ERP44, PURB, CADM3, NRG3, TPRG1L, EMX1, VCP, WWOX, MLLT3, SNX1, ADGRA2, VASP, PEAK1, MMGT1, PHF8, SMARCA5, SLC35A4, ARHGAP26, MLEC, ZNF148, RASSF3, ZCCHC14,
TCF19, ZCCHC24, DCLK1, SH3BP5L, CCDC3, RND2, BBS1, CORO2B, BCL11B, LRFN2, TET2, FOXJ3, DESI2, FGF14, TYSND1, ERGIC1, STARD13, MAP3K11, STAT3, SRSF1, CACNA1C, ST6GAL1, FZD4, SKI, STAG2,
CASK, CLIP3, KCNK15, TSHZ2, PHF20, TNFRSF1B, EEF2K, ZFHX4, ANKRD28, PTGR3, SDK2, LSAMP, PPP1R9A, SS18L1, MINK1, GRSF1, TMOD2, TP53INP2, INO80D, LRRC8A, NMNAT2, NALF2, MTDH, GDF11, BAG4,
SESTD1, TRIL, NOTCH2NLA, SEMA5A, ACVRL1, SLC23A2, NAA50, MNT, SH3TC2, SH3PXD2A, PRKAA2, C6orf89, ARK2N, ZBTB41, UHMK1, LCOR, KPNA6, TRIQK, CALN1, PGM2L1, KREMEN1, ZBTB7B, ZC3H12C, PDK3, TRMT9B

Gene set: hsa-miR-3938
Link: http://www.targetscan.org/cgi-bin/targetscan/vert_70/targetscan.cgi?mirg=hsa-miR-3938
